GO term: translesion synthesis
Species: Dictyostelium discoideum
Database: Gene Ontology annotations
Description: The replication of damaged DNA by synthesis across a lesion in the template strand; a specialized DNA polymerase or replication complex inserts a defined nucleotide across from the lesion which allows DNA synthesis to continue beyond the lesion. This process can be mutagenic depending on the damaged nucleotide and the inserted nucleotide.
Identifier: GO:0019985
Synonyms: bypass DNA synthesis
Parent terms: is a DNA damage tolerance; is a DNA synthesis involved in DNA replication
Child terms with annotated genes: error-prone translesion synthesis (4)
Aspect: biological process
Evidence codes: IBA biological aspect of ancestor; IEA electronic annotation

Genes annotated directly (3):
- DDB_G0276867 (proliferating cell nuclear antigen family protein): involved in, IBA
- pcna (proliferating cell nuclear antigen): involved in, IBA
- polZ (DNA polymerase zeta catalytic subunit): involved in, IEA

Further genes annotated to more specific terms (3):
DDB_G0278367, DDB_G0269072, DDB_G0287149
